Organism: Homo sapiens
Source: GenCC gene-disease validity submissions

Genes (1):
- CA12 (carbonic anhydrase 12): limited (autosomal recessive, Ambry Genetics); strong (autosomal recessive, Labcorp Genetics (formerly Invitae)) PMID:21035102 PMID:21184099; supportive (autosomal recessive, Orphanet) PMID:21035102

Disease: isolated hyperchlorhidrosis
Identifier: MONDO:0007747
